# dorsal cortical nucleus of inferior colliculus

Organism: Mus musculus
Source: Enrichr library Allen Brain Atlas
Set type: genes expressed above or below the brain average in a brain structure
Resource: http://www.brain-map.org/

Up-regulated or higher (301):
Lpar5, Rfx1, C3ar1, Hpdl, Erg, Dnase1l1, Gnat2, Dennd4c, Slc35f2, ZNF804B, Tlr9, Cyp7a1, Zc4h2, Osr1, Fgf23, Dcstamp, Cd3g, Itgax, Vps50, LOC102723903, Zfp689, Zfp516, Btn2a2, Lrrk1, Naa50,
Uap1l1, Clec4a2, Csn2, Anxa1, Cyp39a1, Tcf7l2, Agr3, Tulp3, Ripply2, Hnf1a, Or6s1, Cxxc4, Pgc, Spaca7, Cd53, Scn7a, Axin2, Ca5a, Rnf144a, Lpxn, Pgap1, Vax1, Or52d1, CCL3L3, Csnk1g3,
Pex7, Nfkb2, Immp2l, Slc16a5, Lysmd3, Msr1, Slc7a11, Agbl3, Krt14, Nudt13, Uxt, Rhbg, Spo11, Hyal4, Chchd4, Krt81, Taar6, Cib1, Sh2d1a, Gabrr2, Tmc3, Klk12, Padi2, Adh4, Cavin1,
Otx2, Adam32, Prkd1, SLCO1B3, Pigc, Frem2, Smarca4, Wdr25, Lefty2, Zfp296, Omp, Kel, Pgm3, Ccr2, Lctl, Gabpa, Ube2e1, Cfp, Atf7, Lman1l, Ebf2, Serpinb12, C19ORF44, Lrrc14, OR8H1,
Rdm1, Srd5a1, Lmf1, C11ORF70, Krtap15-1, Gys2, C16ORF78, Hpf1, Angptl7, Rab34, Lrrc18, Slc6a18, Znrf4, Itgad, Btg4, Ncapg2, Dydc1, Or11h6, Yars2, Mab21l1, Wwtr1, Dclre1c, Minpp1, Icam1, Fhit,
Amhr2, Lyz1, Zfp354b, Tchhl1, Gpam, Mpp4, Foxi3, Pfkfb1, Adpgk, Ms4a8a, Spopl, Tpbg, Ankrd1, Cxcr1, Klhl10, Ehf, Meox1, Fancc, Tceal7, ZNF799, Id3, Kat2b, Crygc, Or1d2, Ahctf1,
Acer3, Prf1, Or9q1, Gjb3, Atm, Wbp2nl, Tnfsf18, C17ORF53, Dnmt3l, Elf3, Pigv, C2ORF61, Specc1l, Zbtb7b, Myot, Or4n5, Pals2, Mcub, Pcdha6, Cidea, Cdk15, Fabp6, Rnase13, Dpy19l2, CYP4F2,
Slc24a1, Slc25a43, Gfra3, Nek8, ZNF566, Pgpep1l, Slc18a1, Ccin, Chst3, C10ORF71, Dock7, Slc25a29, Igdcc3, Gtf3a, Tnfrsf11a, Insl6, Ddo, Agr2, Slc2a9, Ddb2, Or6n1, Tec, Cd300lg, Pnlip, Nkain3,
Prdm6, Aif1, Chrna9, Nt5c2, Atp7b, Fcf1, Zscan29, Mzt1, Adamtsl1, Ccnl1, Slc67a1, Lims2, Opn1mw, Neurl3, Ltbp1, Sspo, Ggcx, Pm20d2, C1d, Gpr55, Ubqln2, Lcn9, Scarf1, Igsf5, Irgc,
Serpina11, Rnf186, Ramp1, Zbtb8os, Cst8, Cryba1, Aldh1a1, Slc26a1, Adamts9, Ctrl, Mtbp, Serpind1, Rnf111, Gins2, Pcdhb5, Ucn, Casp8, Ugt3a1, Impdh1, Fbxl7, Arhgap29, Epas1, Tspan32, Mynn, Epgn,
C21ORF62, CXORF66, Cdc25c, Fzd6, Abcb7, Mrc1, Pfas, Cd46, Mcm4, Hpx, Tie1, Itga11, Btnl9, Mafk, Nsl1, Trim42, Tmem247, Neurog2, Crybb2, Angpt4, Gipc2, Pde3b, Osr2, Pkd2l2, Nrk,
Eppin, Tacr2, Atoh8, Hephl1, Gpr33, Gstcd, Dsg4, TRIM6-TRIM34, Lamp3, ZNF616, Micall2, Nherf4, Gpr82, Hipk2, Tgm5, Tle2, Rag2, Or6a2, Fat4, Cradd, Or13j1, Serpina5, Ebi3, Ano1, Fabp4,
Prg2

Down-regulated or lower (300):
Aamp, Abhd16a, Abraxas2, Acads, Acta1, Actg1, Actn4, Actr2, Agpat5, Aldh18a1, Angel2, Ankrd49, Anln, Ap2m1, Ap2s1, Ap3s1, Apom, Arhgdia, Ascc2, Atp11b, Atp5if1, Atp6v1d, Rad54l, Avpi1, B4galt3,
Bag2, Bbs7, Bcl2l2, C14ORF37, C19ORF47, C1qbp, C3ORF38, C6ORF203, C9ORF16, Ca4, Camsap1, Capza1, Carm1, Caskin2, Cbr1, CCL21, Ccnh, Cd99l2, Cdc34, Cdk2ap1, Cdo1, Cisd2, Ciz1, Clip4, Cmas,
Cnot1, Cog2, Col4a2, Comt, Cops8, Coro1c, Cox10, Cox7a2, Cpsf3, Crim1, Cs, Csnk1g2, Csnk2b, Csrnp2, Ddx39a, Dgkk, Dhcr7, Dhx30, Dlat, Dlx1, Dnajb4, Dnajc15, Dscam, Dtnbp1, Dus1l,
Dync1li1, E2f4, Edf1, Eif2ak1, Eif2b4, Eif2s1, Eif3b, Eif3i, Eif3m, Entr1, Epm2aip1, Ercc3, Erp29, Evi2b, Exoc7, F2, Fabp3, Fam199x, Fam98c, Fbxo45, Fgfr1op2, Fis1, Fkbp3, Foxl1, Galnt11,
Gan, Gcc2, Gclc, Get3, Gng11, Gpatch3, Gpr137, Gtf2b, Gtf2f2, Gtf2i, Gtf3c2, Gtf3c5, Guk1, Hdgf, Heatr1, Hinfp, Hip1, Hmox2, Homer2, Hook2, Hoxd9, Hsd17b13, Hsd17b7, Idh3a, Idnk,
Il20, Ilf2, Ilkap, Iscu, Isg15, ISY1-RAB43, Jkamp, Kash5, Kdg4, Kifap3, Kifc1, Kin, Klhl24, Kmt5c, Kti12, Lancl2, Larp1, Lcmt1, Lime1, Lmbrd1, Mapk6, Mapk9, Mapre1, Mcee, Metap1d,
Mettl14, Mettl6, Mfsd6, Mical2, Mkln1, Mlf1, Moap1, Mpdu1, Pfn2, Mpnd, Mrpl20, Mrpl58, Mrps12, Mrps18b, Mrps22, Mrps31, Mrps28, Mrps5, Mtmr6, Myh4, Myo1c, Naa10, Ncbp1, Ncstn, Ndufb9,
Ndufv2, Nfyb, Nhp2, Nle1, Nmb, Nme1, Noc2l, Nol3, Nr4a2, Nsun2, Nudt1, Nup43, Nup88, Ocrl, Olfml2b, Oma1, Pafah1b1, Pafah1b2, Pan3, Pcgf6, Pde4a, Peli3, Pfdn1, Pfdn2, Phospho2,
Pias4, Plekha1, Pnpo, Pnrc1, Poc5, Pole3, Ppp1r3a, Ppp2ca, Prdx5, Prkag2, Prkcsh, Proz, Prss12, Ptdss2, Rab13, Rab24, Rab3b, Rabepk, Rabl2, Ramp3, Rbbp6, Rbck1, Rfk, Rin2, Riox2,
Rnf103, Rpl35a, Rpn1, Rps15, Rps19, Scarb2, Scrg1, Sdha, Sec63, Sema5a, Setd5, Setd7, Sf3a1, Sfswap, Slbp, Slc25a12, Slc25a22, Slc9a7, Smurf1, Snrnp27, Snu13, Sorbs2, Xdh, Spats2, Sptlc1,
Syt4, Tax1bp1, Tbc1d10b, Tbc1d9, Tcp1, Terf1, Tex10, Tfcp2, Thoc3, Thop1, Thra, Tmbim6, Tmed4, TMEM110-MUSTN1, Tmem147, Tmem186, Tmem50b, Tmem87a, Tnfrsf17, Tnfrsf21, Tomm6, Trafd1, Trappc2l, Trh, Trim3,
Trmt2a, Trmt5, Tsen34, Txndc5, Txndc9, Uap1, Ube2f, Ube2v1, Ubqln1, Uckl1, Ugp2, Usp48, Vars1, Vill, Vps13c, Vps37c, Vps4a, Vti1b, Wnt1, Xrcc6, Yap1, Yeats2, Zbtb48, Zdhhc5, Zfp410
